# Small Ligand GPCRs WP1317

Organism: Danio rerio
Source: FishEnrichr library WikiPathways 2018
Set type: genes taking part in a curated pathway

Genes (9):
cnr2 s1pr4 ptger3 s1pr2 ptger4b s1pr1 lpar1 cnr1 ptgir
